# altered protein binding specificity

Organism: Schizosaccharomyces pombe
Source: PomBase single-locus phenotype annotations

A molecular function phenotype in which a mutation causes a gene product to bind to one or more proteins with different specificity from normal. For example, a protein may bind to a protein in a mutant that it does not bind in wild type. The affected gene product may be encoded by the mutated gene, or by a different gene.

Genes whose perturbation gives this phenotype (3):
- res1 (MBF transcription factor complex subunit Res1): res1-S130A (amino_acid_mutation, Overexpression, Co-immunoprecipitation experiment) PMID:11781565
- klp9 (kinesin-6 family microtubule motor protein Klp9): klp9-S596D,S598D,S605D,S611D (amino_acid_mutation, Not assayed or wild type, microscopy) PMID:28178520
- par2 (serine/threonine protein phosphatase PP2A regulatory subunit B-56 Par2): par2-L482V (amino_acid_mutation, Not assayed or wild type, Other) PMID:25487150

Identifier: FYPO:0005119
Synonyms: abnormal protein binding specificity; altered protein-protein interaction specificity
Parent terms: is a abnormal protein-protein interaction
